Organism: Homo sapiens
Source: Enrichr library Virus-Host PPI P-HIPSTer 2020
Set type: human proteins that interact, or are predicted to interact, with a virus or viral protein
Resource: http://phipster.org/

Genes (25):
VCP, H2BC21, H2AC20, GRB2, H2AC18, SPG7, SRC, YME1L1, FIGNL1, KATNAL2, STAT1, FN1, STAT3, EP300, TERF2, ATM, BRCA1, BIRC5, BAG3, RAD23B, PSMC4, TK1, UBC, TAP2, TERF1

Set: Human rhinovirus A33 2C
